Organism: Homo sapiens
Source: Human Phenotype Ontology gene annotations

Genes with this phenotype in their diseases (17):
- ACTA1 (actin alpha 1, skeletal muscle): Typical nemaline myopathy (ORPHA:171436, occasional)
- CFL2 (cofilin 2): Typical nemaline myopathy (ORPHA:171436, occasional)
- COL12A1 (collagen type XII alpha 1 chain): Ullrich congenital muscular dystrophy 2 (OMIM:616470, 1/3)
- COL6A1 (collagen type VI alpha 1 chain): Ullrich congenital muscular dystrophy 1A (OMIM:254090)
- DNAJB4 (DnaJ heat shock protein family (Hsp40) member B4): congenital myopathy 21 with early respiratory failure (OMIM:620326, 1/4)
- FKRP (fukutin related protein): autosomal recessive limb-girdle muscular dystrophy type 2I (OMIM:607155)
- HNRNPK (heterogeneous nuclear ribonucleoprotein K): Neurodevelopmental disorder-craniofacial dysmorphism-cardiac defect-skeletal anomalies syndrome due to a point mutation (ORPHA:453504, occasional); Neurodevelopmental disorder-craniofacial dysmorphism-cardiac defect-skeletal anomalies syndrome due to 9q21.3 microdeletion (ORPHA:352665, occasional)
- KLHL41 (kelch like family member 41): Typical nemaline myopathy (ORPHA:171436, occasional)
- LMOD3 (leiomodin 3): Typical nemaline myopathy (ORPHA:171436, occasional)
- MYH7 (myosin heavy chain 7): Classic multiminicore myopathy (ORPHA:324604, frequent)
- NEB (nebulin): Typical nemaline myopathy (ORPHA:171436, occasional)
- NOTCH3 (notch receptor 3): autosomal recessive cerebral arteriopathy with subcortical infarcts and leukoencephalopathy 1 (OMIM:621295, 1/1)
- PHOX2B (paired like homeobox 2B): central hypoventilation syndrome, congenital, 1, with or without Hirschsprung disease (OMIM:209880, 10/10)
- SELENON (selenoprotein N): rigid spine muscular dystrophy 1 (OMIM:602771, 10/17); Classic multiminicore myopathy (ORPHA:324604, frequent)
- SLC52A3 (solute carrier family 52 member 3): Brown-Vialetto-van Laere syndrome 1 (OMIM:211530)
- TPM2 (tropomyosin 2): Typical nemaline myopathy (ORPHA:171436, occasional)
- TTN (titin): Classic multiminicore myopathy (ORPHA:324604, frequent); myopathy, myofibrillar, 9, with early respiratory failure (OMIM:603689, 4/11)

Phenotype: Nocturnal hypoventilation
An abnormal reduction in alveolar ventilation occurring during sleep. This is characterized by a rise in arterial carbon dioxide.
Identifier: HP:0002877
Synonyms: Hypoventilation during sleep; Nocturnal hypopnea; Nocturnal slow breathing; Nocturnal under breathing
Parent terms: is a Hypoventilation
